# MT-ND6

Organism: Homo sapiens
Source: miEAA, NPInter mature

microRNAs (7):
- hsa-miR-10b-3p
- hsa-miR-125a-3p
- hsa-miR-125b-5p
- hsa-miR-130b-3p
- hsa-miR-149-3p
- hsa-miR-328-3p
- hsa-miR-877-3p
